Disease: spondylocostal dysostosis 7
Species: Homo sapiens
Database: Alliance of Genome Resources disease annotations
Description: A spondylocostal dysostosis characterized by severe rib and vertebral malformations, which may result in lethal respiratory compromise that has material basis in homozygous mutation in the DMRT2 gene on chromosome 9p24.
Identifier: DOID:0061255
Synonyms: SCDO7; SPONDYLOCOSTAL DYSOSTOSIS 7, AUTOSOMAL RECESSIVE
Parent terms: is a Spondylocostal Dysostosis, Autosomal Recessive
Evidence codes: IAGP association of genotype and phenotype

Associated genes (1):
- DMRT2 (doublesex and mab-3 related transcription factor 2): implicated, IAGP
